Gene set: Brenner tumor of ovary
Species: Homo sapiens
Database: Enrichr library Rare Diseases GeneRIF ARCHS4 Predictions
Set type: genes associated with a disease
Resource: https://www.ncbi.nlm.nih.gov/gene/about-generif

Genes (200):
ABTB1 ACSL1 ADAM8 ADGRE2 ADGRE5 ALOX5 AMPD3 ANXA11 AOAH AP5B1 APOBR AQP9 ARAP1 ARHGAP27 ARHGAP30 ARHGAP4 ARHGAP45 ARRB2 BCL3 BCL6 C3AR1 C5AR1 CASP5 CCR1 CCR5
CD14 CD4 CD53 CD68 CEACAM3 CEBPB CFP CHST15 CLEC4E CLEC7A CSF1R CSF2RB CSK CTDSP1 CTSS CTSZ CYBA CYBB CYTH1 CYTH4 DHX58 DOK3 EFHD2 EHBP1L1 EHD1
ELF4 ELL EMILIN2 EVI2B FCER1G FCGRT FERMT3 FGR FMNL1 FPR1 FPR2 FURIN GBP2 GMIP GNAI2 GPR84 GPSM3 GRK2 GRN HCK HCLS1 HELZ2 HK3 HLA-A HLA-B
HLA-C HLA-E IFI30 IFNGR2 IL10RA IL17RA IL4R IL6R IRF1 IRF5 IRF9 ITGAM ITGAX LAPTM5 LCP1 LCP2 LGALS9 LILRA6 LILRB2 LILRB3 LILRB4 LITAF LRP10 LRRC25 LSP1
LYN MAN2B1 MAPKAPK2 MGAT1 MOB3C MPEG1 MVP MX2 MYD88 MYO1F MYO9B NADK NBEAL2 NCF1 NCF1B NCF1C NCF2 NCF4 NCKAP1L NFAM1 NFKB2 NINJ1 NOD2 NPL OGFR
OSCAR P2RY13 PARP10 PARP12 PIK3AP1 PIK3R5 PILRA PLAUR PLBD1 PLCB2 PLEKHO1 PLEKHO2 PPM1M PPP1R18 PRKCD PSAP PTAFR PTPN6 RASSF5 RELB RHOG RIN3 RNF149 RNF19B RPS6KA1
RXRA SBNO2 SECTM1 SH3BP1 SHKBP1 SIGLEC1 SIGLEC14 SIGLEC5 SIGLEC9 SIPA1 SIRPA SIRPB1 SLC15A3 SLC43A2 SMAP2 SPI1 SQOR STAT6 STK40 STX11 STXBP2 TAP1 TBXAS1 TCIRG1 TFEB
TGFB1 THEMIS2 TICAM1 TLR2 TLR4 TLR8 TMBIM1 TMEM127 TNFAIP2 TNFRSF14 TNFRSF1A TNFRSF1B TNIP1 TOM1 TRIM25 TYMP TYROBP UNC93B1 VASP VAV1 VSIR WAS WIPF1 ZC3H12A ZDHHC18
